# miR-377-3p

Organism: Homo sapiens
Source: TargetScan Human 7.2
Method: predicted from conserved seed matches in 3' UTRs; 8mer sites are usually the strongest, then 7mer-m8 and 7mer-A1

Predicted targets whose best site is 7mer-a1 (58):
- ADAM11 (ADAM metallopeptidase domain 11)
- ADPRHL1 (ADP-ribosylhydrolase like 1)
- AIFM1 (apoptosis inducing factor mitochondria associated 1)
- ANKRD28 (ankyrin repeat domain 28)
- ATP8A2 (ATPase phospholipid transporting 8A2)
- BCAT1 (branched chain amino acid transaminase 1)
- BMPR2 (bone morphogenetic protein receptor type 2)
- BNC2 (basonuclin zinc finger protein 2)
- CABCOCO1 (ciliary associated calcium binding coiled-coil 1)
- CACNA1I (calcium voltage-gated channel subunit alpha1 I)
- CCNK (cyclin K)
- CD83 (CD83 molecule)
- CHD7 (chromodomain helicase DNA binding protein 7)
- CHUK (component of inhibitor of nuclear factor kappa B kinase complex)
- CYRIA (CYFIP related Rac1 interactor A)
- DDX52 (DExD-box helicase 52)
- DNAJC10 (DnaJ heat shock protein family (Hsp40) member C10)
- EIF3A (eukaryotic translation initiation factor 3 subunit A)
- EMC7 (ER membrane protein complex subunit 7)
- ENPEP (glutamyl aminopeptidase)
- GAN (gigaxonin)
- GATAD2A (GATA zinc finger domain containing 2A)
- GFI1 (growth factor independent 1 transcriptional repressor)
- HARBI1 (harbinger transposase derived 1)
- KMT2D (lysine methyltransferase 2D)
- MED29 (mediator complex subunit 29)
- MSRB3 (methionine sulfoxide reductase B3)
- MTF1 (metal regulatory transcription factor 1)
- MTHFD1L (methylenetetrahydrofolate dehydrogenase (NADP+ dependent) 1 like)
- MTMR3 (myotubularin related protein 3)
- ORMDL3 (ORMDL sphingolipid biosynthesis regulator 3)
- PARP8 (poly(ADP-ribose) polymerase family member 8)
- PCDH1 (protocadherin 1)
- PDE10A (phosphodiesterase 10A)
- PKIA (cAMP-dependent protein kinase inhibitor alpha)
- PSMB5 (proteasome 20S subunit beta 5)
- RAB39B (RAB39B, member RAS oncogene family)
- RANBP2 (RAN binding protein 2)
- RGMA (repulsive guidance molecule BMP co-receptor a)
- RNF115 (ring finger protein 115)
- RNF150 (ring finger protein 150)
- SEC23IP (SEC23 interacting protein)
- SEMA3D (semaphorin 3D)
- SLC24A2 (solute carrier family 24 member 2)
- SLC6A8 (solute carrier family 6 member 8)
- SMARCA5 (SNF2 related chromatin remodeling ATPase 5)
- SPPL3 (signal peptide peptidase like 3)
- SPRED1 (sprouty related EVH1 domain containing 1)
- ST8SIA3 (ST8 alpha-N-acetyl-neuraminide alpha-2,8-sialyltransferase 3)
- STX16 (syntaxin 16)
- SUSD6 (sushi domain containing 6)
- TBX6 (T-box transcription factor 6)
- TMEM33 (transmembrane protein 33)
- UBE2B (ubiquitin conjugating enzyme E2 B)
- UBE2E3 (ubiquitin conjugating enzyme E2 E3)
- VGLL2 (vestigial like family member 2)
- YME1L1 (YME1 like 1 ATPase)
- ZER1 (zyg-11 related cell cycle regulator)

Predicted targets whose best site is 7mer-m8 (296):
OSER1, PRPS1, COX7B, UBE2H, TIMCC, KPNB1, RSPO1, UCN2, UBN2, MPRIP, DUSP6, YPEL1, BRD4, TRMT6, RNF217, GSPT1, ISX, INAFM1, UQCC1, RUNX1T1, CPEB4, KLHL9, GLYR1, CLCN6, PSME3IP1,
KLK10, ZBTB8B, DRAM1, CDYL2, NOX5, NRK, CTCF, GON7, PSKH1, NEK3, NAPRT, HAT1, SHISAL1, AHCY, OAZ2, CCND3, FOXK2, MTDH, SHE, FAXC, IGFBPL1, DERL2, FGF10, MRFAP1, TMEM106B,
EIF4E, NOVA2, MBNL3, STRN4, HUNK, C6orf89, PNRC1, CBX8, TCF12, LRRC28, EIF4EBP2, RTL10, MGAT5, CHRM3, CA12, LRP12, WDR41, PLXNC1, AKT2, PPP3R1, ARRB1, PRKD1, CXCR5, DTX3L, CPSF6,
DIAPH2, TFCP2, RNF144B, ABCA9, AL161915.1, KCNK1, DNAJB14, SRPK2, MACF1, CCNG2, PMF1-BGLAP, RRM2B, AAGAB, KIFC3, FZD4, FRMD3, PPARGC1B, NKX2-2, ERN1, GABRE, ZDHHC14, ARHGAP26, GJA9, MBD2, FAM53C,
CAMTA1, EGR2, UBASH3B, RBPMS, SARM1, EP300, GPR75, ZNF292, TASOR, AGO1, CSE1L, CERT1, NPEPPS, GDAP1L1, NELFA, KIF2A, TMEM179, ADGRG3, RPS6KA3, DMTN, GLG1, CAMK2N1, OCIAD2, ARHGAP21, CNPPD1,
CACNA1C, NAPB, CCDC32, CAMKV, CCNT2, G6PC3, ICAM1, ARK2C, TTBK2, FHDC1, MCTS1, PRKAA2, KDM6B, KCNB1, CADM1, PEX14, NRF1, THBS1, DLGAP2, PIP4K2B, CIAPIN1, MSH3, PIWIL2, VCPIP1, INHBA,
CELF2, MAP1A, XPO4, DNAJB1, LBHD1, GOLPH3L, KMT2A, KAT2A, HIVEP3, SEC16B, UPF1, LMX1A, PDGFRA, NSD1, ZFX, COPS8, G3BP1, DNAJC28, PIP5KL1, FBXO40, TMEM185B, WNT10B, JCAD, AASS, ZDHHC9,
IDE, IKZF2, LHX1, GNGT1, IKBKE-AS1, RASA1, HS2ST1, DIS3, TMCC3, CLLU1, KCTD10, LPP, DCP2, ARNT, MYCBP, PLEKHB2, PRR7, ANAPC16, PPM1A, KLHL24, GOSR1, IGF1, TIGD2, MGAT4EP, PTPRB,
CFAP418, KCNN3, RPGRIP1L, DCAF12, RFX3, CRB3, SEPTIN11, RAB3C, PDE4D, APEX1, NPTXR, ORAI1, FLNC, TNRC18, DOK6, NETO1, SNX9, SLC35H1, ST8SIA4, MYORG, ABCD2, RASL10B, TEAD1, NUS1, TANC2,
TM9SF3, FCHSD1, TMEM239, ZNF341, TNS1, TBL1X, LARS2, SPICE1, C1D, CCDC184, PREX1, C2CD2L, HP1BP3, HSDL1, S1PR1, UBE2O, ST6GALNAC5, ULK1, MVB12B, NABP2, ABHD16B, CACNA2D2, SLC35A1, ZNF19, CAPN5,
NBEA, BAZ2B, TMEM201, PHC1, PXDN, KMT2E, HEPACAM, LRP8, PLEKHH2, RNF38, TCF15, ZBTB4, SSTR3, CENPV, C1QL3, PCDH10, MTF2, CNOT7, EYA4, PURB, NECTIN4, DPYSL5, CCDC6, GPR173, XRCC5,
FUT8, PKIG, LSAMP, LCOR, KCNK3, TSKU, ZNF580, RIPPLY1, MDP1, VANGL2, ZNF516, VEGFA, ING2, P2RY2, AZIN1, TMUB2, CUL4A, ZNF428, SPSB4, SETD5, MACROH2A1

Predicted targets whose best site is 8mer (285):
PRKCD, EPS15, NOL4L, TMX1, NEGR1, SGO1, MYBL1, OCLM, ULK2, CACNA2D1, IPO5, NR6A1, SRSF1, RDX, HNRNPK, TRAPPC2, ACTR1A, ZRANB1, RALGPS2, EIF4ENIF1, IRX3, SERBP1, MSL1, UBP1, NEDD4,
NR2F2, UBE2K, C21orf91, AXIN1, MED13L, DNAJC6, HSPA2, REEP1, HAPSTR1, RSBN1, DOK1, DLD, PCF11, FAM133B, SLC36A1, CCDC117, PDE7A, NKRF, OPN3, SRGAP2, PLPPR5, TMED2, PTMA, TMED7, EPB41,
H3-3A, MAP3K7, NOL8, JAZF1, PNP, TFEB, ZEB2, MSI2, INTS12, ARHGEF10L, GARRE1, BCL2L1, MINAR1, ADARB1, PHF6, MMP16, OSGIN2, BBIP1, KAT6A, KLF7, PNO1, KDM5A, KCMF1, SLC6A15, WT1,
CARTPT, MXI1, STOX2, B4GALT6, AKAP6, PUM2, RABGAP1L, XIAP, ITCH, FBXO32, JMJD1C, GABRR2, CPEB1, ADGRG1, RETREG2, CRELD1, CAND1, NFU1, WDR37, ZNF704, EXT2, VPS13B, ATL2, C1orf50, RASSF8,
ADAMTS5, PNPLA2, VPS18, LARP4, TTLL7, TSLIG3A, C8orf44-SGK3, ITGA6, FBXO30, UBE2D2, TCF7L2, BSN, SUMF1, FOXJ3, SVOP, NXPH2, FUBP1, STARD7, MYLK, PLCB1, SH2D4A, NFE2L1, USP15, PPP1R12A, PRRT1,
RIN2, HOXD11, TXK, STAU2, GPRIN3, USP49, DKFZP779J2370, SV2A, ERGIC1, OCLN, DIP2A, CALHM4, CAPZB, ANKRD52, ACVR2B, AKAP5, PAK3, ARID4B, NRP2, TMEM87B, E2F6, SLC30A2, SETBP1, ZSWIM5, DPY19L1,
ZMAT3, ELOVL6, PPP1R9A, RBM18, NCOA1, KCNA6, DCP1A, TAPT1, PYGO1, PTGR3, C1R, ARHGAP29, PAIP2B, GRIA1, RFC1, DNAH5, SYT13, NFATC2IP, ZNF324, MYOCD, FOXP1, UBXN10, SP1, ILRUN, TNS4,
XKR4, RBMS1, ESRP1, CSRNP3, METAP1, OTULIN, GPR85, GXYLT2, SLTM, SLC6A19, HS3ST5, BTBD7, POC1B-GALNT4, NPAS3, TMEM132E-DT, KHDC4, HOXC6, KCTD16, CELF1, C1orf216, SCAI, CAMK2N2, EIF5B, STK35, DELE1,
CEP135, CDKN1B, CDON, BEND3, OTX2, CD274, NUP153, LAMC1, TRIP12, SGK3, SKAP2, JAG1, SYT11, ARID1A, ZFP36L1, ADRA2B, LASP1, AK2, RNF145, CUL1, GPCPD1, TAFA1, ACER2, BAZ2A, REL,
HEATR5A, CFTR, KPNA4, MADD, CNOT6L, ZZZ3, MIP, ZNF148, FMN1, KAZN, PPARGC1A, KLHDC8A, ITGA1, COL13A1, PITX2, ZNF24, MARCHF3, LEMD3, RNF19B, SLC4A10, P2RY6, PDIA4, DUSP7, EDNRB, GRSF1,
MTFR1L, TMEM132B, FGFR1, GPR61, PCDH11Y, VSTM5, ATP6V1G1, FIGN, OCRL, C6orf62, GPRASP3, GAD2, DLGAP4, ENAH, KCTD12, LHFPL2, AC068987.1, SLC6A1, USP13, LIN7A, GALNT4, NR3C1, LHX9, PCDH12, NAA15,
C5orf24, ARMC8, PHF21A, NFIB, NCOA6, DNAJB9, SELE, PANK2, SFXN5, ENTPD4
